Secale cereale: curated Gene Ontology annotations
Source: UniProt-GOA
Evidence codes: EXP inferred from experiment; IC inferred by curator; IDA direct assay; IEP expression pattern; ISS sequence or structural similarity

extracellular region (cellular component, GO:0005576)
- rscc (Basic endochitinase C): located in, IC PMID:11999399
- rsca (Basic endochitinase A): located in, IC PMID:14981295

peroxisomal matrix (cellular component, GO:0005782)
- P55310 (Catalase): located in, ISS

DIMBOA glucoside beta-D-glucosidase activity (molecular function, GO:0102726)
- Q9FYS3 (4-hydroxy-7-methoxy-3-oxo-3,4-dihydro-2H-1,4-benzoxazin-2-yl glucoside beta-D-glucosidase, chloroplastic): enables, EXP PMID:10773341

O-methyltransferase activity (molecular function, GO:0008171)
- OMT1 (Daphnetin O-methyltransferase 1): enables, IDA PMID:12480941

S-adenosylmethionine-dependent methyltransferase activity (molecular function, GO:0008757)
- OMT1: enables, IDA PMID:12480941

alpha-1,4-glucan glucosyltransferase (NDP-glucose donor) activity (molecular function, GO:0033840)
- P84765 (Granule-bound starch synthase 1): enables, ISS

beta-glucosidase activity (molecular function, GO:0008422)
- Q9FYS3: enables, EXP PMID:10773341

chitin binding (molecular function, GO:0008061)
- rsca: enables, IDA PMID:14981295

chitinase activity (molecular function, GO:0004568)
- rscc: enables, IDA PMID:7763659; enables, IDA PMID:11999399
- rsca: enables, IDA PMID:14981295; enables, IDA PMID:7763659

daphnetin-8-O-methyltransferase activity (molecular function, GO:0102358)
- OMT1: enables, IDA PMID:12480941

cell wall macromolecule catabolic process (biological process, GO:0016998)
- rscc: involved in, IDA PMID:12092848
- rsca: involved in, IDA PMID:12092848

coumarin metabolic process (biological process, GO:0009804)
- OMT1: involved in, IDA PMID:12480941

defense response to fungus (biological process, GO:0050832)
- rscc: involved in, IDA PMID:11826968; involved in, IDA PMID:12092848; involved in, IDA PMID:11999399
- rsca: involved in, IDA PMID:11826968; involved in, IDA PMID:12092848

response to cold (biological process, GO:0009409)
- OMT1: involved in, IEP PMID:12480941

response to high light intensity (biological process, GO:0009644)
- OMT1: involved in, IEP PMID:12480941

secondary metabolite biosynthetic process (biological process, GO:0044550)
- OMT1: involved in, IDA PMID:12480941
